Organism: Arabidopsis thaliana
Source: Gene Ontology annotations
Aspect: biological process
Evidence codes: IBA biological aspect of ancestor; IEA electronic annotation; IMP mutant phenotype; ISS sequence or structural similarity

Genes annotated directly (8):
- AT3G22490 (Seed maturation protein): acts upstream of or within, IMP PMID:12175017 | involved in, IMP PMID:12175017; IBA
- AT3G25910 (MAP kinase kinase kinase, putative (DUF1644)): acts upstream of or within, IMP PMID:31203894
- OZS1 (C4-dicarboxylate transporter/malic acid transport protein): acts upstream of or within, IMP PMID:18305482 | involved in, IEA
- RAB28 (responsive to abscisic acid 28): acts upstream of or within, IMP PMID:12175017 | involved in, IBA
- SLAH1 (SLAC1 homologue 1): acts upstream of or within, IMP PMID:18305482 | involved in, IEA
- SLAH2 (SLAC1 homologue 2): involved in, IEA
- SLAH3 (SLAC1 homologue 3): acts upstream of or within, IMP PMID:18305482 | involved in, IEA
- SLAH4 (SLAC1 homologue 4): acts upstream of or within, ISS PMID:18305482 | involved in, IEA

Genes annotated directly: involved in, IBA (4):
AT5G53260, AT5G53270, AT5G27980, ATECP31

Further genes annotated to more specific terms (198):
AT4G32060, AT3G58730, ATGLR1.2, CRY2, bHLH38, AT1G64150, NRAMP4, CNGC19, NHX5, IAR1, HMA4, CNGC13, PDF1.5, FER2, AT5G42610, VHA-A3, AT1G53210, GLR3.6, PYE, CNGC12, ECA3, bHLH121, ABCB23, HA3, ACA8,
AT1G29020, HA8, IREG2, GLUR2, CAX2, IREG3, bHLH11, TMN7, AT4G36820, ECA4, FRO3, HMA1, ISU2, VAB3, AT4G13590, NHX2, GLR2.8, GLR1.3, AT1G57610, NRAMP1, NRAMP6, AT2G04620, HMA2, CNGC11, EIN2,
GLR3.3, CNGC8, NHX3, CNBT1, AT3G42050, AT3G28710, HA4, ACA4, TIC21, CIPK25, VHA-A2, BHLH101, AL6, DND1, NHX6, AT5G06660, AT3G28715, BHLH100, FH, CAX3, CNGC5, FRO7, AT1G74770, CCS, NRAMP2,
FER4, GLR1.4, AT2G23790, AT3G12030, FER3, AT3G43630, HA6, AT3G25190, AT4G11730, AT2G34030, SOS1, MTP11, CNGC14, GLR2.7, bHLH115, CAX9, ZAT, AT5G49945, GRXS17, KCO1, SPL7, bHLH39, ACA10, GLR5, FRO6,
ACA11, AT4G24330, VAB2, AT1G51610, VIT1, AT1G68650, PAT2, GLR3.4, AT1G09575, AT5G66650, CNGC1, CAX1, GLR2, FRO2, CNGC3, AT1G18910, FRO1, GLR2.5, CAX6, GLR2.3, ABCB25, TDT, CNGC15, HA11, AT1G25520,
HA9, VAB1, FER1, CHX20, CAX4, ZIF1, AT3G43660, MT2A, GLR1.1, ABCI8, CNGC4, MT3, bHLH34, CRY1, CNGC6, NHX4, AT3G12100, CNGC18, CNGC17, AT5G36290, HA2, IRT1, FRD3, ILR3, FRO8,
ISU3, cemA, NHX1, GLR2.6, NHX8, GLR2.2, AT5G09830, HA1, bHLH104, ISU1, AT4G27850, NRAMP5, PHYB, NRAMP3, PDR2, AT1G78310, ECA2, ECA1, OPT3, AT1G20770, TIL, ABCC5, CNGC7, CAX5, BTS,
GLR3.5, GLR2.4, AT1G76800, CNGC10, AT2G34020, FRO5, HA5, NEET, AT4G31200, AT1G14040, CNGC9, ABCB24, AT4G31040, AHA10, FRO4, CCH, VHA-A1, CNGC16, AT1G21140, GLR2.1, SOS3, GLR2.9, HA7

GO term: intracellular monoatomic ion homeostasis
A homeostatic process involved in the maintenance of a steady state level of monoatomic ions within a cell. Monatomic ions (also called simple ions) are ions consisting of exactly one atom.
Identifier: GO:0006873
Synonyms: cellular monoatomic ion homeostasis
Parent terms: is a monoatomic ion homeostasis; is a intracellular chemical homeostasis
Child terms with annotated genes: intracellular monoatomic anion homeostasis (1); intracellular monoatomic cation homeostasis (198)
